# Signalling to ERKs

Organism: Homo sapiens
Source: Harmonizome dataset Reactome Pathways 2024
Set type: pathway
Association: protein-pathway associations from curated pathways
Measurement: association by literature curation

Genes (34):
MAPK1, RAPGEF1, CRK, FRS2, NRAS, MAPK3, MAP2K2, SOS1, SRC, NGF, KIDINS220, MAPKAPK2, BRAF, MAP2K1, MAPK13, RALA, MAPK12, MAPK14, RALGDS, RIT2, SHC2, RALB, RIT1, GRB2, RAP1A,
KRAS, NTRK1, CRKL, SHC3, SHC1, MAPKAPK3, YWHAB, HRAS, MAPK11

Link: https://reactome.org/PathwayBrowser/#/R-HSA-187687
